Rho protein signal transduction (GO:0007266)
Drosophila melanogaster, FlyEnrichr library GO Biological Process 2018

Set type: genes annotated to a Gene Ontology biological process

Genes (25):
RhoGDI RhoGAPp190 RhoU RhoL cta RacGAP84C Mtl aru RhoGAP19D Graf RhoGAP71E RhoGAP68F Rac2 Cdc42 RhoGAP100F tum Miro Rac1 cv-c Rho1 Pak3 RhoBTB Rok Pak mbt
